Organism: Mus musculus
Source: Mouse Genome Informatics, Mammalian Phenotype annotations of single-gene genotypes

Genes whose perturbation gives this phenotype (8):
- Mad2l2 (MAD2 mitotic arrest deficient-like 2): Mad2l2<tm1Ymu>/Mad2l2<tm1Ymu> PMID:23463509; Mad2l2<tm1.1Mpz>/Mad2l2<tm1.1Mpz> PMID:24009519
- Brip1 (BRCA1 interacting protein C-terminal helicase 1): Brip1<Gt(RRI409)Byg>/Brip1<Gt(RRI409)Byg> PMID:26490168
- Kctd19 (potassium channel tetramerisation domain containing 19): Kctd19<em1Osb>/Kctd19<em1Osb> PMID:33961623
- Faap100 (Fanconi anemia core complex associated protein 100): Faap100<em1Jzc>/Faap100<em1Jzc> PMID:37580696
- Rest (RE1-silencing transcription factor): Rest<tm1Ymat>/Rest<tm1Ymat> PMID:23022299
- Wnt5a (WNT family member 5A): Wnt5a<tm1Amc>/Wnt5a<tm1Amc> PMID:22216013
- Ror2 (receptor tyrosine kinase-like orphan receptor 2): Ror2<Y324C>/Ror2<Y324C> PMID:22216013
- Kitl (kit ligand): Kitl<Sl-39R>/Kitl<Sl-39R> PMID:15917341; Kitl<Sl-d>/Kitl<Sl-d> PMID:15917341; Kitl<Sl-gb>/Kitl<Sl-gb> PMID:15917341

Phenotype: increased primordial germ cell apoptosis
increase in the number of primordial germ cells undergoing programmed cell death
Identifier: MP:0030935
Synonyms: increased PGC apoptosis
Parent terms: is a abnormal primordial germ cell apoptosis
